GO term: clathrin heavy chain binding
Species: Rattus norvegicus
Database: Gene Ontology annotations
Description: Binding to a clathrin heavy chain.
Identifier: GO:0032050
Parent terms: is a clathrin binding
Aspect: molecular function
Evidence codes: IBA biological aspect of ancestor; IEA electronic annotation; IPI physical interaction; ISO sequence orthology; ISS sequence or structural similarity

Genes annotated directly (10):
- Cltb (clathrin, light chain B): enables, IBA
- Gpr107 (G protein-coupled receptor 107): enables, IBA; IEA; ISO
- Plk2 (polo-like kinase 2): enables, IPI with Cltc PMID:20802490
- Cemip (cell migration inducing hyaluronidase 1): enables, ISS; IEA; ISO
- Clta (clathrin, light chain A): enables, IBA; IEA; ISO
- Snap91 (synaptosome associated protein 91): enables, IPI with UniProtKB:Q00610 PMID:11756460; IBA; IEA; ISO
- Tom1 (target of myb1 membrane trafficking protein): enables, ISO
- Lmbrd1 (LMBR1 domain containing 1): enables, ISS; ISO
- Lrp1 (LDL receptor related protein 1): enables, ISO
- Picalm (phosphatidylinositol binding clathrin assembly protein): enables, IBA; ISO
